# high-affinity IgE receptor activity

Organism: Mus musculus
Source: Gene Ontology annotations
Aspect: molecular function
Evidence codes: IBA biological aspect of ancestor; ISO sequence orthology

Combining with high affinity with an immunoglobulin of the IgE isotype via the Fc region, and transmitting the signal from one side of the membrane to the other to initiate a change in cell activity.

Genes annotated directly (1):
- Fcer1a (Fc receptor, IgE, high affinity I, alpha polypeptide): enables, IBA; ISO

Identifier: GO:0019768
Synonyms: high affinity IgE receptor activity
Parent terms: is a IgE receptor activity
